# PHF21A (PHD finger protein 21A)

Organism: Homo sapiens
Source: ChEA3 tissue library, heart
Content: genes co-expressed with the factor in samples of this tissue

Co-expressed genes (300):
TERF2, WAC, NCOA6, XPO7, DCAF5, ZNF346, RBFOX2, IFT27, R3HDM1, PARP6, CBFA2T2, SUPT20H, RBM33, ACP6, PHF12, FNTB, CDK8, THRAP3, DROSHA, MED12, SCMH1, GATAD2B, DEPDC5, USP4, SEC24B,
DDX24, NFRKB, RAPGEFL1, ZSWIM5, ACVR1B, SLC4A1AP, ARHGEF11, NFYC, USP48, RANBP10, FIP1L1, ZNF318, UBE4B, RSL1D1, ELP3, SOBP, ITSN1, CTR9, HDAC8, DMAP1, DCAKD, LDB1, PTPRA, RBM41, SEPTIN8,
BCORL1, ZNF592, KLHL2, PLEKHH1, TTC12, ERC1, TARBP1, COG2, SRRM1, OFD1, OSBPL2, KIAA0319L, RPRD2, ARHGAP44, SAP130, NUB1, TFDP2, ZKSCAN8, PAXIP1, PUM1, MARK2, CELF1, TBP, SNAPC3, TUBGCP4,
NSMCE2, ABI2, PSMB7, ZXDC, RABEP1, DCAF7, ARNT, STRADA, EMSY, CSDE1, SNAP29, RAB5B, GALM, EXOC2, UBE2K, FIGN, GID4, UPF2, METTL9, AP2B1, PSMD6, AFMID, BTRC, IFT54, TRIP4,
RMP64, FGD1, SNX15, LUC7L3, GTF3C3, KATNAL2, COPS7B, TCHP, CLK2, DNAJC6, GGA2, AKAP8, COP1, BBS4, SCAF4, LIX1L, LUC7L, SIN3A, RNPC3, MBIP, ZNF362, TCERG1, PARN, BCL9, DNAJA2,
SMC1A, GPATCH8, RNF214, ZNF664, SPIN2B, UPF3A, SENP2, SGF29, ANKRD17, INTS9, NELFCD, TSLIG2, CEP95, PRDM15, ZNF182, ZBTB14, DUSP16, CTNNBL1, MADD, CHD4, SYNRG, AGO4, PAN2, NOVA1, COX19,
HIP1, PATL1, LRRC27, PRPF8, FSAF1, TUB, ANKZF1, MARK4, SNRNP200, ZMYM3, MAGI1, CHST10, EPB41L1, NUP88, ZNF76, NKAPD1, NUBP1, GOLGA1, MLH1, POLM, PARP11, MLLT10, WDR27, MBD1, REPS1,
ATXN10, GDF11, MSANTD2, TMCO6, RTF1, RAD51C, ZNF135, SAMM50, LSM14A, PRPF38B, PACRGL, RBM34, FBXO42, ZNF746, SEC61A2, ETV3, STK35, CDKN2AIP, HIF1AN, HID1, HNRNPDL, FOXJ3, PPP1R21, GON4L, CLK3,
IFT74, PTN, ANKDD1A, MSL3, MTRR, OXNAD1, MED24, DZANK1, PRPF4, COQ4, FAM120B, ZNF467, ENDOV, KDM6B, C8orf33, HNRNPUL1, MED1, SRRM2, CAP2, ASXL1, TBC1D10C, HPS4, ZNF143, GNAS, ZNF7,
PPWD1, RP11-762I7.5, ATXN2, TMBIM6, TRIM24, CDK5RAP2, HAUS8, TMEM25, CDK5RAP1, ZNF532, GABBR1, RALYL, INPPL1, RNF111, UBTF, DYRK4, RBM26, TMCC1, PHACTR4, SF3B2, CMSS1, MORN1, THOC5, LAS1L, GGT1,
FXR1, SUPV3L1, ZNF827, TRNAU1AP, LPCAT4, CTCF, CDH2, ZNF326, MTHFSD, TJAP1, TMEM94, DENND5A, CEP43, TRERF1, CMTR1, KHDRBS1, BAZ2A, YJEFN3, ZFYVE26, PIP4K2B, SLC6A16, TIAL1, CPSF7, NUDT6, KLC1,
MTIF2, EVL, SLC35D2, SMYD4, NFYA, ARHGEF7, USP30, NCBP3, ZNF234, PSME3, GORASP2, ANKRD11, CTNND1, CHD8, STX16, BCL2L11, DIXDC1, IFT172, FAM193A, NOL8, LRRC23, CNNM3, AMBRA1, TIMM10B, LARP1
